# rheumatic disease

Organism: Homo sapiens
Source: DISEASES (Jensen lab), knowledge channel; confidence from 1 to 5

A musculoskeletal system disease that involves inflammation or pain in the muscles, joints, or fibrous tissue.

Genes annotated directly: confidence 5, MedlinePlus (6):
- TNFSF4 (TNF superfamily member 4)
- STAT4 (signal transducer and activator of transcription 4)
- PTPN22 (protein tyrosine phosphatase non-receptor type 22)
- BLK (BLK proto-oncogene, Src family tyrosine kinase)
- IRF5 (interferon regulatory factor 5)
- BANK1 (B cell scaffold protein with ankyrin repeats 1)

Further genes annotated to more specific terms (42):
CTLA4, ANKRD55, TNFAIP3, SLC11A1, DOT1L, TNF, TRAF1, PTPN2, ADRB2, SAA1, CCN6, IL6, CD247, ZFP36L1, TTR, HLA-A, COMT, IL2RA, MCF2L, HLA-G, OTULIN, HLA-B, IL2RB, FAS, GDF5,
ASTN2, COL11A1, NCOA3, TAAR1, HLA-DPB1, HTR2A, HLA-DQA1, MIF, TYK2, RUNX1, ALDH1A2, UBE2L3, HLA-DRB1, SAA2, HLA-DQB1, SLC6A4, LACC1

Identifier: DOID:1575
Synonyms: rheumatic diseases; rheumatism
Parent terms: is a autoimmune disease of musculoskeletal system; is a connective tissue disease; is a Inflammation
Child terms with annotated genes: scleroderma (6); fibromyalgia (6); rheumatoid arthritis (31); osteoarthritis (7)
